Disease: neurodevelopmental disorder with ataxic gait, absent speech, and decreased cortical white matter
Species: Homo sapiens
Database: Rat Genome Database disease ontology annotations
Description: An autosomal dominant intellectual developmental disorder characterized by severely delayed psychomotor development apparent from infancy including delayed and difficulty walking, intellectual disability, and absent speech; decreased cortical white matter often with other brain anomalies; and variable additional features including hip dysplasia, tapering fingers, and seizures that has material basis in heterozygous mutation in the RAB11B gene on chromosome 19p13.
Identifier: DOID:0070753
Synonyms: NDAGSCW; RAB11B-RELATED CONDITION
Parent terms: is a autosomal dominant intellectual developmental disorder; is a Leukoencephalopathies
Evidence codes: IAGP association of genotype and phenotype

Genes annotated directly (1):
- RAB11B (RAB11B, member RAS oncogene family): IAGP from ClinVar; IAGP from OMIM; IAGP from ClinVar PMID:25741868; 1 more
